Disease: Alzheimer's disease 17
Species: Rattus norvegicus
Database: Alliance of Genome Resources disease annotations
Description: An Alzheimer's disease that is characterized by an associated with mutations in the gene TREM2.
Identifier: DOID:0110049
Synonyms: AD17; Alzheimer disease 17; Alzheimer disease 17, late onset
Parent terms: is a monogenic disease; is a Alzheimer's disease
Evidence codes: IEA electronic annotation

Associated genes (1):
- Trem2 (triggering receptor expressed on myeloid cells 2): implicated via orthology, IEA based on TREM2 (Hsa)
